Gene list: grb2
Organism: Homo sapiens
Source: Harmonizome dataset Phosphosite Textmining Biological Term Annotations
Set type: biological term
Association: protein-biological term associations by occurrence of biological term in abstracts of publications describing phosphosite on protein
Measurement: association by text-mining
growth factor receptor-bound protein 2. The protein encoded by this gene binds the epidermal growth factor receptor and contains one SH2 domain and two SH3 domains. Its two SH3 domains direct complex formation with proline-rich regions of other proteins, and its SH2 domain binds tyrosine phosphorylated sequences. This gene is similar to the Sem5 gene of C.elegans, which is involved in the signal transduction pathway. Two alternatively spliced transcript variants encoding different isoforms have been found for this gene. [provided by RefSeq, Jul 2008] (NCBI Entrez Gene Database, 2885)

Genes (125):
SOS1, CD19, CEACAM1, PTPRB, CSF2RB, MED28, DOK1, ETV6, PDE6G, MAP2, CTTN, SHC1, INSR, ERBB3, STAT5A, PTPRO, FLT1, AXL, FLT4, SH2B3, KIRREL1, MAPK9, LAT2, BLNK, TEK,
DCC, PLD2, CCR5, PTPN11, GAREM1, GAB2, IRS1, MAPK8, TOM1L1, FRS2, ABL1, CD22, CBLB, TIGIT, THEMIS2, EPHB1, PTK2B, DNM1, ERBB2, EPHB3, SIT1, MAPK1, LEPR, GRB2, LCP2,
RET, LY6G6F, ITGB3, PDPK1, PTPN6, MST1R, RPS6KA1, CD300LF, ADAM15, MUC1, MPIG6B, SPRY2, MAPK14, CSF3R, SRC, PTPRE, STAT3, MET, NTRK2, KIT, IL2RB, TGFBR2, CREB1, JUN, EPOR,
SYK, PRKCA, CD79A, EPHB2, PTK2, ASAP3, LIME1, NOX4, NEU3, CD28, PTPN1, CRK, PDGFRB, TIAM1, PTPRA, SKAP1, MAPK3, KIDINS220, PLCG1, ADAM12, FOXO3, LAT, ACP1, IRS4, MS4A2,
PDGFRA, APP, GSK3B, GCSAM, AKT1, DOK2, ZAP70, MPL, NTRK1, RAF1, LY9, SHC3, FLT3, KDR, PTPRH, CALD1, CSF1R, PRKCB, YES1, GAB1, BCR, STAT1, MAP2K1, OSMR, EGFR
